# Ep300 (E1A binding protein p300) (part 2 of 5)

Organism: Mus musculus
Source: TFLink, small- and large-scale evidence

Targets, continued:
Cryzl2, Cs, Csad, Csdc2, Csde1, Cse1l, Csf1, Csf1r, Csf2, Csf2ra, Csf2rb, Csf2rb2, Csf3r, Csgalnact1, Csgalnact2, Csk, Csl, Csmd1, Csmd2, Csmd3, Csn3, Csnk1a1, Csnk1d, Csnk1e, Csnk1g1,
Csnk1g2, Csnk1g3, Csnk2a1, Csnk2a2, Csnk2b, Cspg4, Cspg4b, Cspg5, Cspp1, Csrnp1, Csrnp2, Csrnp3, Csrp1, Csrp2, Csrp3, Cst3, Cst7, Csta3, Cstad, Cstb, Cstdc2, Cstdc4, Cstdc5, Cstf1, Cstf2,
Cstf2t, Cstf3, Ct47, Ctbp1, Ctbp2, Ctbs, Ctc1, Ctcf, Ctcfl, Ctdnep1, Ctdp1, Ctdsp1, Ctdsp2, Ctdspl, Ctdspl2, Ctf1, Ctf2, Cth, Cthrc1, Ctif, Ctla2a, Ctla2b, Ctla4, Ctnna1, Ctnna2,
Ctnna3, Ctnnal1, Ctnnb1, Ctnnbip1, Ctnnbl1, Ctnnd1, Ctnnd2, Ctns, Ctps1, Ctps2, Ctr9, Ctrc, Ctsa, Ctsb, Ctsc, Ctsd, Ctse, Ctsf, Ctsh, Ctsk, Ctsl, Ctso, Ctss, Ctsw, Ctsz,
Cttn, Cttnbp2, Cttnbp2nl, Ctu1, Ctu2, Ctxn1, Ctxn2, Ctxnd1, Cuedc1, Cuedc2, Cul1, Cul2, Cul3, Cul4a, Cul4b, Cul5, Cul7, Cul9, Cuta, Cutal, Cutc, Cux1, Cux2, Cwc15, Cwc22,
Cwc25, Cwc27, Cwf19l1, Cwf19l2, Cwh43, Cx3cl1, Cx3cr1, Cxadr, Cxcl1, Cxcl10, Cxcl12, Cxcl14, Cxcl16, Cxcl17, Cxcl2, Cxcl3, Cxcl5, Cxcl9, Cxcr1, Cxcr4, Cxcr5, Cxcr6, Cxxc1, Cxxc4, Cxxc5,
Cyb561, Cyb561a3, Cyb561d1, Cyb561d2, Cyb5a, Cyb5b, Cyb5d1, Cyb5d2, Cyb5r1, Cyb5r2, Cyb5r3, Cyb5r4, Cyb5rl, Cyba, Cybb, Cybc1, Cyc1, Cycs, Cyfip1, Cyfip2, Cyhr1, Cyld, Cyp11a1, Cyp17a1, Cyp1a1,
Cyp1b1, Cyp20a1, Cyp21a1, Cyp24a1, Cyp26a1, Cyp27a1, Cyp2a22, Cyp2ab1, Cyp2b10, Cyp2c70, Cyp2d10, Cyp2d22, Cyp2e1, Cyp2j5, Cyp2j6, Cyp2j9, Cyp2r1, Cyp2s1, Cyp2t4, Cyp2u1, Cyp2w1, Cyp39a1, Cyp3a13, Cyp3a16, Cyp3a25,
Cyp3a44, Cyp46a1, Cyp4b1, Cyp4f13, Cyp4f15, Cyp4f16, Cyp4f17, Cyp4f18, Cyp4f39, Cyp4v3, Cyp4x1, Cyp51, Cyp7a1, Cyp7b1, Cyp8b1, Cyren, Cyria, Cyrib, Cys1, Cysltr1, Cysltr2, Cysrt1, Cystm1, Cyth1, Cyth2,
Cyth3, Cyth4, Cytip, Cyyr1, Czib, D030025P21Rik, D130043K22Rik, D130052B06Rik, D16Ertd472e, D17H6S53E, D2hgdh, D330020A13Rik, D3Ertd751e, D430041D05Rik, D5Ertd579e, D630036H23Rik, D630039A03Rik, D630044L22Rik, D630045J12Rik, D6Ertd527e, D7Ertd443e, D830039M14Rik, D8Ertd738e, D930020B18Rik, D930048N14Rik,
Daam1, Daam2, Dab1, Dab2, Dab2ip, Dach1, Dact1, Dact2, Dact3, Dad1, Dag1, Dagla, Daglb, Dalrd3, Dand5, Dao, Dap, Dap3, Dapk1, Dapk2, Dapk3, Dapl1, Dapp1, Dars1, Dars2,
Daw1, Daxx, Dazap1, Dazap2, Dazl, Dbf4, Dbh, Dbi, Dbil5, Dbn1, Dbndd1, Dbndd2, Dbnl, Dbp, Dbpht2, Dbr1, Dbt, Dcaf1, Dcaf10, Dcaf11, Dcaf12, Dcaf13, Dcaf15, Dcaf17, Dcaf5,
Dcaf6, Dcaf7, Dcaf8, Dcakd, Dcbld1, Dcbld2, Dcc, Dcdc2a, Dcdc2b, Dcdc2c, Dchs1, Dck, Dclk1, Dclk2, Dclre1a, Dclre1b, Dclre1c, Dcp1a, Dcp1b, Dcp2, Dcph1, Dcps, Dcst1, Dcstamp, Dct,
Dctd, Dctn1, Dctn2, Dctn3, Dctn4, Dctn5, Dctn6, Dctpp1, Dcun1d1, Dcun1d2, Dcun1d3, Dcun1d4, Dcun1d5, Dcx, Dcxr, Dda1, Ddah1, Ddah2, Ddb1, Ddb2, Ddc, Ddhd1, Ddhd2, Ddi2, Ddias,
Ddit3, Ddit4, Ddit4l, Ddn, Ddo, Ddost, Ddr1, Ddrgk1, Ddt, Ddx1, Ddx10, Ddx11, Ddx17, Ddx18, Ddx19a, Ddx19b, Ddx20, Ddx21, Ddx23, Ddx24, Ddx25, Ddx27, Ddx28, Ddx31, Ddx39a,
Ddx39b, Ddx3x, Ddx3y, Ddx4, Ddx41, Ddx42, Ddx43, Ddx46, Ddx47, Ddx49, Ddx50, Ddx51, Ddx52, Ddx54, Ddx55, Ddx56, Ddx59, Ddx6, Ddx60, Deaf1, Decr1, Decr2, Dedd, Dedd2, Def6,
Def8, Defb2, Defb26, Defb30, Defb42, Degs1, Degs1l, Dek, Dele1, Dennd10, Dennd11, Dennd1a, Dennd1b, Dennd1c, Dennd2a, Dennd2b, Dennd2c, Dennd2d, Dennd3, Dennd4a, Dennd4b, Dennd4c, Dennd5a, Dennd5b, Dennd6a,
Dennd6b, Denr, Depdc1a, Depdc1b, Depdc5, Depdc7, Depp1, Deptor, Dera, Derl1, Derl2, Derl3, Derpc, Des, Desi1, Desi2, Det1, Deup1, Dexi, Dffa, Dffb, Dgat1, Dgat2, Dgcr2, Dgcr6,
Dgcr8, Dgka, Dgkd, Dgke, Dgkg, Dgkh, Dgki, Dgkk, Dgkq, Dgkz, Dglucy, Dguok, Dhcr24, Dhcr7, Dhdds, Dhdh, Dhfr, Dhodh, Dhps, Dhrs1, Dhrs11, Dhrs13, Dhrs2, Dhrs3, Dhrs4,
Dhrs7, Dhrs7b, Dhrs7c, Dhrs9, Dhtkd1, Dhx15, Dhx16, Dhx29, Dhx30, Dhx32, Dhx33, Dhx34, Dhx35, Dhx36, Dhx37, Dhx38, Dhx40, Dhx57, Dhx58, Dhx8, Dhx9, Diablo, Diaph1, Diaph2, Diaph3,
Dicer1, Dido1, Dimt1, Dio1, Dio2, Dip2a, Dip2b, Dip2c, Dipk1a, Dipk1b, Dipk1c, Dipk2a, Dipk2b, Diras2, Dis3, Dis3l, Dis3l2, Disc1, Disp1, Disp2, Disp3, Dixdc1, Dkc1, Dkk2, Dlat,
Dlc1, Dld, Dlec1, Dleu7, Dlg1, Dlg2, Dlg3, Dlg4, Dlg5, Dlgap1, Dlgap2, Dlgap3, Dlgap4, Dlgap5, Dlk1, Dlk2, Dll1, Dll3, Dll4, Dlst, Dlx1, Dlx2, Dlx4, Dlx5, Dlx6,
Dmac1, Dmac2, Dmac2l, Dmap1, Dmbx1, Dmc1, Dmd, Dmgdh, Dmkn, Dmp1, Dmpk, Dmrt1, Dmrt3, Dmrta1, Dmrta2, Dmrtb1, Dmrtc1a, Dmrtc2, Dmtf1, Dmtn, Dmwd, Dmxl1, Dmxl2, Dna2, Dnaaf1,
Dnaaf10, Dnaaf19, Dnaaf2, Dnaaf4, Dnaaf5, Dnaaf6, Dnaaf8, Dnah1, Dnah11, Dnah14, Dnah17, Dnah2, Dnah6, Dnah7a, Dnah7b, Dnah7c, Dnah9, Dnai1, Dnai2, Dnai3, Dnai4, Dnai7, Dnaja1, Dnaja2, Dnaja3,
Dnaja4, Dnajb1, Dnajb11, Dnajb12, Dnajb13, Dnajb14, Dnajb2, Dnajb4, Dnajb5, Dnajb6, Dnajb9, Dnajc1, Dnajc10, Dnajc11, Dnajc12, Dnajc13, Dnajc14, Dnajc15, Dnajc16, Dnajc17, Dnajc18, Dnajc19, Dnajc2, Dnajc21, Dnajc22,
Dnajc24, Dnajc25, Dnajc27, Dnajc28, Dnajc3, Dnajc30, Dnajc4, Dnajc5, Dnajc5b, Dnajc5g, Dnajc6, Dnajc7, Dnajc8, Dnajc9, Dnal1, Dnal4, Dnali1, Dnase1, Dnase1l1, Dnase1l3, Dnase2a, Dnase2b, Dner, Dnhd1, Dnlz,
Dnm1, Dnm1l, Dnm2, Dnm3, Dnmbp, Dnmt1, Dnmt3a, Dnmt3b, Dnmt3l, Dnpep, Dnph1, Dntt, Dnttip1, Dnttip2, Doc2a, Doc2b, Doc2g, Dock1, Dock10, Dock11, Dock2, Dock3, Dock4, Dock5, Dock6,
Dock7, Dock8, Dock9, Dohh, Dok1, Dok2, Dok3, Dok4, Dok5, Dok6, Dok7, Dolk, Dolpp1, Donson, Dop1a, Dop1b, Dot1l, Dpagt1, Dpcd, Dpep1, Dpep2, Dpf1, Dpf2, Dpf3, Dph1,
Dph2, Dph3, Dph5, Dph6, Dph7, Dpm1, Dpm2, Dpm3, Dpp10, Dpp3, Dpp4, Dpp6, Dpp7, Dpp8, Dpp9, Dppa2, Dppa3, Dppa4, Dppa5a, Dpt, Dpy19l1, Dpy19l2, Dpy19l3, Dpy19l4, Dpy30,
Dpyd, Dpys, Dpysl2, Dpysl3, Dpysl4, Dpysl5, Dr1, Dram1, Dram2, Drap1, Draxin, Drc1, Drc10, Drc11, Drc12, Drc2, Drc3, Drc4, Drc5, Drc7, Drc8, Drd1, Drd3, Drg1, Drg2,
Drgx, Drosha, Drp2, Dsc2, Dsc3, Dscam, Dscc1, Dse, Dsel, Dsg1a, Dsg2, Dsn1, Dst, Dstn, Dstyk, Dtd1, Dtd2, Dthd1, Dtl, Dtna, Dtnb, Dtnbp1, Dtwd1, Dtwd2, Dtx1,
Dtx2, Dtx3, Dtx3l, Dtx4, Dtymk, Duox1, Duox2, Duoxa1, Dus1l, Dus2, Dus3l, Dus4l, Dusp1, Dusp10, Dusp11, Dusp12, Dusp13, Dusp14, Dusp15, Dusp16, Dusp18, Dusp19, Dusp2, Dusp22, Dusp23,
Dusp26, Dusp28, Dusp3, Dusp4, Dusp5, Dusp6, Dusp7, Dusp8, Dusp9, Dut, Dux, Duxf3, Duxf4, Dvl1, Dvl2, Dvl3, Dxo, Dym, Dync1h1, Dync1i1, Dync1i2, Dync1li1, Dync1li2, Dync2h1, Dync2i1,
Dync2li1, Dynll1, Dynll2, Dynlrb1, Dynlrb2, Dynlt1, Dynlt2b, Dynlt3, Dynlt4, Dynlt5, Dyrk1a, Dyrk1b, Dyrk2, Dyrk3, Dyrk4, Dysf, Dzank1, Dzip1, Dzip1l, Dzip3, E030018B13Rik, E030025P04Rik, E030030I06Rik, E130114P18Rik, E130116L18Rik,
E2f1, E2f2, E2f3, E2f4, E2f5, E2f6, E2f7, E2f8, E4f1, Eaf1, Eaf2, Eapp, Ear14, Ears2, Ebag9, Ebf1, Ebf2, Ebf3, Ebf4, Ebi3, Ebna1bp2, Ebp, Ebpl, Ecd, Ece1,
Ece2, Ecel1, Ech1, Echdc1, Echdc2, Echdc3, Echs1, Eci1, Eci2, Ecm1, Ecm2, Ecpas, Ecrg4, Ecscr, Ecsit, Ect2, Ect2l, Eda, Eda2r, Edar, Edaradd, Edc3, Edc4, Eddm13, Edem1,
Edem2, Edem3, Edf1, Edil3, Edn1, Edn2, Edn3, Ednrb, Edrf1, Eea1, Eed, Eef1a1, Eef1a2, Eef1akmt1, Eef1akmt2, Eef1akmt3, Eef1akmt4, Eef1b2, Eef1d, Eef1e1, Eef1g, Eef2, Eef2k, Eef2kmt, Eefsec,
Eeig1, Eeig2, Eepd1, Efcab10, Efcab11, Efcab12, Efcab14, Efcab3, Efcab6, Efcab7, Efcab9, Efcc1, Efemp2, Efhb, Efhc1, Efhc2, Efhd2, Efl1, Efna1, Efna2, Efna3, Efna4, Efna5, Efnb1, Efnb2,
Efnb3, Efr3a, Efr3b, Efs, Eftud2, Egf, Egfem1, Egfl7, Egfl8, Egflam, Egfr, Egln1, Egln2, Egln3, Egr1, Egr2, Egr3, Ehbp1, Ehbp1l1, Ehd1, Ehd2, Ehd3, Ehd4, Ehf, Ehhadh,
Ehmt1, Ehmt2, Ei24, Eid1, Eid2, Eid2b, Eif1, Eif1a, Eif1ad, Eif1ad14, Eif1ad15, Eif1ax, Eif1b, Eif2a, Eif2ak1, Eif2ak2, Eif2ak3, Eif2ak4, Eif2b1, Eif2b2, Eif2b3, Eif2b4, Eif2b5, Eif2d, Eif2s1,
Eif2s2, Eif2s3x, Eif2s3y, Eif3a, Eif3b, Eif3c, Eif3d, Eif3e, Eif3f, Eif3g, Eif3h, Eif3i, Eif3j1, Eif3j2, Eif3k, Eif3l, Eif3m, Eif4a1, Eif4a2, Eif4a3, Eif4a3l1, Eif4b, Eif4e, Eif4e1b, Eif4e2,
Eif4e3, Eif4ebp1, Eif4ebp2, Eif4ebp3, Eif4enif1, Eif4g1, Eif4g2, Eif4g3, Eif4h, Eif5, Eif5a, Eif5a2, Eif5b, Eif6, Eipr1, Elac1, Elac2, Elapor1, Elapor2, Elavl1, Elavl2, Elavl3, Elavl4, Elf1, Elf2,
Elf3, Elf4, Elf5, Elfn1, Elk1, Elk3, Elk4, Ell, Ell2, Ell3, Elmo1, Elmo2, Elmo3, Elmod1, Elmod2, Elmod3, Eln, Eloa, Elob, Elobl, Eloc, Elof1, Elovl1, Elovl2, Elovl4,
Elovl5, Elovl6, Elovl7, Elp1, Elp2, Elp3, Elp4, Elp5, Elp6, Emb, Emc1, Emc10, Emc2, Emc3, Emc4, Emc6, Emc7, Emc8, Emc9, Emcn, Emd, Eme1, Eme2, Emg1, Emid1,
Emilin1, Emilin2, Emilin3, Eml1, Eml2, Eml3, Eml4, Eml5, Eml6, Emp1, Emp3, Emsy, Emx1, En1, En2, Enah, Enc1, Endod1, Endog, Endou, Endov, Eng, Engase, Enho, Enkd1,
Enkur, Eno1, Eno2, Eno3, Eno4, Enoph1, Enox1, Enox2, Enpp1, Enpp2, Enpp3, Enpp4, Enpp5, Enpp6, Ensa, Enthd1, Entpd1, Entpd2, Entpd5, Entpd6, Entpd7, Entpd8, Entr1, Entrep1, Entrep2,
Entrep3, Eny2, Eogt, Eomes, Ep300, Ep400, Epas1, Epb41, Epb41l1, Epb41l2, Epb41l3, Epb41l4a, Epb41l4b, Epb41l5, Epb42, Epc1, Epc2, Epcam, Epdr1, Epg5, Epha1, Epha10, Epha2, Epha3, Epha4,
Epha5, Epha6, Epha7, Ephb1, Ephb2, Ephb3, Ephb4, Ephb6, Ephx2, Ephx3, Ephx4, Epm2a, Epm2aip1, Epn1, Epn2, Epn3, Epo, Epop, Epor, Eprs1, Eps15, Eps15l1, Eps8, Eps8l1, Eps8l2,
Eps8l3, Epsti1, Epyc, Eqtn, Eral1, Erap1, Eras, Erbb2, Erbb3, Erbb4, Erbin, Erc1, Erc2, Ercc1, Ercc2, Ercc3, Ercc4, Ercc5, Ercc6, Ercc6l, Ercc6l2, Ercc8, Ereg, Erfe, Erg,
Erg28, Ergic1, Ergic2, Ergic3, Erh, Eri1, Eri2, Eri3, Erich1, Erich2, Erich3, Erich4, Erich6, Erlec1, Erlin1, Erlin2, Erln, Ermap, Ermard, Ermardl1, Ermardl2, Ermn, Ermp1, Ern1, Ero1a,
Ero1b, Erp29, Erp44, Errfi1, Erv3, Esam, Esco1, Esco2, Esd, Esf1, Esp16, Esp34, Espl1, Espn, Espnl, Esr1, Esr2, Esrp1, Esrp2, Esrra, Esrrb, Esrrg, Ess2, Esyt1, Esyt2,
Esyt3, Etaa1, Etf1, Etfa, Etfb, Etfbkmt, Etfdh, Etfrf1, Ethe1, Etl4, Etnk1, Etnk2, Etnppl, Ets1, Ets2, Etv1, Etv3, Etv4, Etv5, Etv6, Eva1a, Eva1b, Eva1c, Evc, Evc2,
Evi2a, Evi2b, Evi5, Evi5l, Evl, Evpl, Evx1, Ewsr1, Exd1, Exo1, Exo5, Exoc1, Exoc1l, Exoc2, Exoc3, Exoc3l, Exoc3l4, Exoc4, Exoc5, Exoc6, Exoc6b, Exoc7, Exoc8, Exog, Exosc1,
Exosc10, Exosc2, Exosc3, Exosc4, Exosc5, Exosc7, Exosc8, Exosc9, Ext1, Ext2, Extl1, Extl2, Extl3, Eya1, Eya2, Eya3, Eya4, Ezh1, Ezh2, Ezr, F10, F11, F11r, F13a1, F13b,
F2r, F2rl1, F2rl2, F2rl3, F3, F7, F8, F830045P16Rik, F8a, F9, F930015N05Rik, Fa2h, Faah, Faap100, Faap20, Faap24, Fabp12, Fabp2, Fabp3, Fabp4, Fabp5, Fabp7, Fabp9, Fadd, Fads1,
Fads2, Fads3, Fads6, Faf1, Faf2, Fah, Fahd1, Fahd2a, Faim, Faim2, Fam107a, Fam107b, Fam110a, Fam110b, Fam110c, Fam110d, Fam111a, Fam114a1, Fam114a2, Fam117a, Fam117b, Fam120a, Fam120b, Fam120c, Fam124a,
Fam124b, Fam131a, Fam131b, Fam131c, Fam133b, Fam135a, Fam135b, Fam13a, Fam13b, Fam13c, Fam149a, Fam149b, Fam151b, Fam161a, Fam161b, Fam162a, Fam162b, Fam163a, Fam163b, Fam167a, Fam167b, Fam168a, Fam168b, Fam169a, Fam169b,
Fam170a, Fam171a1, Fam171a2, Fam171b, Fam174a, Fam174b, Fam174c, Fam178b, Fam181a, Fam184a, Fam184b, Fam185a, Fam187a, Fam187b, Fam193a, Fam193b, Fam199x, Fam204a, Fam209, Fam20a, Fam20b, Fam20c, Fam216a, Fam217b, Fam219a,
Fam219b, Fam220a, Fam221a, Fam221b, Fam222a, Fam222b, Fam227a, Fam227b, Fam228b, Fam229b, Fam234a, Fam234b, Fam237b, Fam241a, Fam241b, Fam25a, Fam32a, Fam3a, Fam3b, Fam3c, Fam43a, Fam43b, Fam47c, Fam47e, Fam50a,
Fam50b, Fam53a, Fam53b, Fam53c, Fam72a, Fam76a, Fam76b, Fam78a, Fam78b, Fam81a, Fam89a, Fam89b, Fam8a1, Fam90a1b, Fam91a1, Fam98a, Fam98b, Fam98c, Fan1, Fanca, Fancb, Fancc, Fancd2, Fancd2os, Fance,
Fancf, Fancg, Fanci, Fancl, Fancm, Fank1, Fap, Far1, Farp1, Farp2, Fars2, Farsa, Farsb, Fas, Fasl, Fasn, Fastk, Fastkd1, Fastkd2, Fastkd3, Fastkd5, Fat1, Fate1, Fau, Faxc,
Faxdc2, Fbf1, Fbh1, Fbl, Fblim1, Fbll1, Fbln1, Fbln2, Fbln5, Fbln7, Fbn1, Fbn2, Fbp1, Fbp2, Fbrsl1, Fbxl12, Fbxl13, Fbxl14, Fbxl15, Fbxl16, Fbxl17, Fbxl18, Fbxl19, Fbxl2, Fbxl20,
Fbxl21, Fbxl3, Fbxl4, Fbxl5, Fbxl6, Fbxl7, Fbxl8, Fbxl9, Fbxo10, Fbxo11, Fbxo15, Fbxo16, Fbxo17, Fbxo2, Fbxo21, Fbxo22, Fbxo24, Fbxo25, Fbxo27, Fbxo28, Fbxo3, Fbxo30, Fbxo31, Fbxo32, Fbxo33,
Fbxo34, Fbxo36, Fbxo38, Fbxo4, Fbxo40, Fbxo41, Fbxo42, Fbxo43, Fbxo44, Fbxo45, Fbxo46, Fbxo47, Fbxo48, Fbxo5, Fbxo6, Fbxo7, Fbxo8, Fbxo9, Fbxw10, Fbxw11, Fbxw17, Fbxw2, Fbxw24, Fbxw4, Fbxw5,
Fbxw7, Fbxw8, Fbxw9, Fcer1a, Fcer1g, Fcf1, Fcgr1, Fcgr2b, Fcgr3, Fcgr4, Fcgrt, Fcho1, Fcho2, Fchsd1, Fchsd2, Fcmr, Fcna, Fcor, Fcrl1, Fcrl2, Fcrl5, Fcrla, Fcrlb, Fcsk, Fdft1,
Fdps, Fdx1, Fdx2, Fdxacb1, Fdxr, Fech, Fem1a, Fem1al, Fem1b, Fem1c, Fen1, Fer, Fer1l5, Fer1l6, Ferd3l, Fermt2, Fermt3, Ferry3, Fes, Fetub, Fev, Fez1, Fez2, Fezf1, Fezf2,
Ffar2, Ffar4, Fga, Fgb, Fgd1, Fgd2, Fgd3, Fgd4, Fgd5, Fgd6, Fgf1, Fgf10, Fgf11, Fgf14, Fgf15, Fgf17, Fgf18, Fgf2, Fgf20, Fgf21, Fgf22, Fgf3, Fgf4, Fgf5, Fgf6,
Fgf7, Fgf9, Fgfbp1, Fgfbp3, Fgfr1, Fgfr1op2, Fgfr2, Fgfr3, Fgfr4, Fgfrl1, Fggy, Fgl1, Fgl2, Fgr, Fh1, Fhad1, Fhdc1, Fhip1a, Fhip1b, Fhip2a, Fhip2b, Fhit, Fhl1, Fhl2, Fhl3,
Fhl4, Fhod1, Fhod3, Fibcd1, Fibin, Fibp, Ficd, Fig4, Fign, Fignl1, Fignl2, Filip1, Filip1l, Fimp1, Fip1l1, Fis1, Fitm1, Fitm2, Fiz1, Fkbp10, Fkbp11, Fkbp14, Fkbp15, Fkbp1a, Fkbp1b,
Fkbp2, Fkbp3, Fkbp4, Fkbp5, Fkbp6, Fkbp7, Fkbp8, Fkbp9, Fkbpl, Fkrp, Fktn, Flacc1, Flad1, Flcn, Fli1, Flii, Flna, Flnb, Flnc, Flot1, Flot2, Flrt1, Flrt2, Flrt3, Flt1,
Flt3, Flt3l, Flt4, Flvcr1, Flvcr2, Flywch1, Flywch2, Fmc1, Fmn1, Fmn2, Fmnl1, Fmnl2, Fmnl3, Fmo1, Fmo2, Fmo3, Fmo5, Fmo6, Fmr1, Fn1, Fn3k, Fn3krp, Fnbp1, Fnbp1l, Fnbp4,
Fnd3c2, Fndc1, Fndc10, Fndc11, Fndc3a, Fndc3b, Fndc3c1, Fndc4, Fndc5, Fndc7, Fndc9, Fnip1, Fnip2, Fnta, Fntb, Focad, Folh1, Folr1, Folr2, Fos, Fosb, Fosl1, Fosl2, Foxa1, Foxa2,
Foxa3, Foxb2, Foxc1, Foxc2, Foxd1, Foxd2, Foxg1, Foxh1, Foxi2, Foxi3, Foxj1, Foxj2, Foxj3, Foxk1, Foxk2, Foxl1, Foxm1, Foxn1, Foxn2, Foxn3, Foxn4, Foxo1, Foxo3, Foxo4, Foxo6,
Foxp1, Foxp2, Foxp4, Foxr2, Foxred1, Foxred2, Foxs1, Fpgs, Fpgt, Fpr1, Fpr2, Fpr3, Fra10ac1, Fras1, Frat1, Frat2, Frem1, Frem2, Frg1, Frg2f1, Frk, Frmd3, Frmd4a, Frmd4b, Frmd5,
Frmd6, Frmd8, Frmpd1, Frmpd4, Frrs1, Frrs1l, Frs2, Frs3, Fry, Fryl, Frzb, Fsbp, Fscn1, Fscn2, Fscn3, Fsd1, Fsd1l, Fshr, Fsip1, Fsip2, Fstl1, Fstl3, Fstl5, Ftcd, Ftdc1,
Ftdc2, Fth1, Ftl1, Fto, Ftsj1, Ftsj3, Fubp1, Fubp3, Fuca1, Fuca2, Fundc1, Fundc2, Fuom, Furin, Fus, Fut1, Fut10, Fut2, Fut2b, Fut4, Fut7, Fut8, Fut9, Fuz, Fv1,
Fxn, Fxr1, Fxr2, Fxyd1, Fxyd2, Fxyd3, Fxyd4, Fxyd5, Fxyd6, Fyb1, Fyb2, Fyco1, Fyn, Fyttd1, Fzd1, Fzd10, Fzd2, Fzd3, Fzd4, Fzd5, Fzd6, Fzd7, Fzd8, Fzd9, Fzr1,
G0s2, G2e3, G3bp1, G3bp2, G430049J08Rik, G430095P16Rik, G6pc1, G6pc2, G6pc3, G6pdx, Gaa, Gab1, Gab2, Gab3, Gabarap, Gabarapl1, Gabarapl2, Gabbr1, Gabbr2, Gabpa, Gabpb1, Gabpb2, Gabra1, Gabra2, Gabra5,
Gabrb1, Gabrb2, Gabrb3, Gabrd, Gabrg1, Gabrg2, Gabrg3, Gabrr3, Gad1, Gad2, Gadd45a, Gadd45b, Gadd45g, Gadl1, Gak, Gal, Gal3st1, Gal3st2, Gal3st3, Galc, Gale, Galk1, Galk2, Galns, Galnt1,
Galnt10, Galnt11, Galnt12, Galnt14, Galnt15, Galnt16, Galnt17, Galnt18, Galnt2, Galnt3, Galnt4, Galnt7, Galnt9, Galntl5, Galntl6, Galr1, Galr2, Galr3, Galt, Gamt, Gan, Ganab, Ganc, Gap43, Gapdh,
Gapdhs, Gapt, Gapvd1, Gar1, Garem1, Garem2, Garin1a, Garin1b, Garin3, Garin4, Garin5a, Garnl3, Garre1, Gars1, Gart, Gas1, Gas2, Gas2l1, Gas2l3, Gas6, Gas7, Gask1a, Gask1b, Gata1, Gata2,
Gata3, Gata3un, Gata4, Gata5, Gata6, Gatad1, Gatad2a, Gatad2b, Gatb, Gatc, Gatd1, Gatd3a, Gatm, Gba1, Gba2, Gbe1, Gbf1, Gbgt1, Gbp10, Gbp11, Gbp2, Gbp2b, Gbp4, Gbp5, Gbp6,
Gbp7, Gbp8, Gbp9, Gbx1, Gbx2, Gca, Gcat, Gcc1, Gcc2, Gcdh, Gcfc2, Gcg, Gcgr, Gch1, Gchfr, Gck, Gckr, Gclc, Gclm, Gcm2, Gcn1, Gcnt1, Gcnt2, Gcnt4, Gcnt7,
Gcsh, Gda, Gdap1, Gdap1l1, Gdap2, Gde1, Gdf1, Gdf10, Gdf11, Gdf15, Gdf3, Gdf5, Gdf6, Gdf7, Gdf9, Gdi1, Gdi2, Gdnf, Gdpd1, Gdpd2, Gdpd3, Gdpd4, Gdpd5, Gdpgp1, Gem,
Gemin2, Gemin4, Gemin5, Gemin6, Gemin7, Gemin8, Gen1, Get1, Get3, Get4, Gfap, Gfer, Gfi1b, Gfm1, Gfm2, Gfod1, Gfod2, Gfpt1, Gfpt2, Gfra1, Gfra3, Gfra4, Gfus, Gga1, Gga2,
Gga3, Ggact, Ggct, Ggcx, Ggh, Ggn, Ggnbp1, Ggnbp2, Ggps1, Ggt1, Ggt5, Ggt6, Ggt7, Ggta1, Gh, Ghdc, Ghitm, Ghr, Ghsr, Gid4, Gid8, Gigyf2, Gimap1, Gimap4, Gimap5,
Gimap6, Gimap7, Gimap8, Gimap9, Gin1, Ginm1, Gins1, Gins2, Gins3, Gins4, Gip, Gipc1, Gipc2, Gipc3, Gipr, Git1, Git2, Gja1, Gja3, Gja4, Gjb1, Gjb3, Gjb4, Gjb5, Gjb6,
Gjc1, Gjc2, Gjd2, Gje1, Gk, Gk5, Gkap1, Gkn3, Gla, Glb1, Glb1l, Glb1l2, Glb1l3, Glcci1, Glce, Gldc, Gldn, Gle1, Glg1, Gli1, Gli2, Gli3, Glipr1, Glipr2, Glis1,
Glis2, Glis3, Glmn, Glmp, Glo1, Glod4, Glp1r, Glp2r, Glra1, Glra2, Glra3, Glrb, Glrp1, Glrx, Glrx2, Glrx3, Glrx5, Gls, Gls2, Glt1d1, Glt28d2, Glt6d2, Glt8d1, Glt8d2, Gltp,
Gltpd2, Glud1, Glul, Glyctk, Glyr1, Gm10160, Gm10190, Gm10203, Gm10277, Gm10295, Gm10300, Gm10306, Gm10308, Gm10309, Gm10382, Gm10384, Gm10392, Gm10406, Gm10428, Gm10447, Gm10549, Gm10642, Gm10643, Gm10644, Gm10645,
Gm10699, Gm10715, Gm10717, Gm10718, Gm10719, Gm10720, Gm10722, Gm10762, Gm10775, Gm10778, Gm10797, Gm10800, Gm10801, Gm10840, Gm10912, Gm10941, Gm10959, Gm10961, Gm10964, Gm11027, Gm11032, Gm11042, Gm11096, Gm1110, Gm11111,
Gm11146, Gm11149, Gm11168, Gm11175, Gm11214, Gm1123, Gm11444, Gm11627, Gm11733, Gm11992, Gm12185, Gm12253, Gm12258, Gm12353, Gm12695, Gm13090, Gm13274, Gm13283, Gm13539, Gm13547, Gm13889, Gm14137, Gm14325, Gm14326, Gm14393,
Gm14401, Gm14403, Gm14410, Gm14443, Gm14548, Gm14862, Gm15217, Gm15446, Gm15557, Gm15737, Gm16181, Gm16253, Gm17268, Gm17324, Gm17349, Gm17409, Gm17455, Gm17472, Gm17535, Gm17545, Gm17571, Gm17655, Gm19345, Gm19426, Gm19684,
Gm20390, Gm20403, Gm20422, Gm20431, Gm20441, Gm20449, Gm20458, Gm20479, Gm20489, Gm20503, Gm20509, Gm20517, Gm20518, Gm20521, Gm20532, Gm20547, Gm20604, Gm20661, Gm20662, Gm20695, Gm20696, Gm20708, Gm20715, Gm20721, Gm21083,
Gm21411, Gm21738, Gm2174, Gm21863, Gm21954, Gm21969, Gm21972, Gm21974, Gm21976, Gm21981, Gm21985, Gm21992, Gm2237, Gm26566, Gm26596, Gm266, Gm26602, Gm26620, Gm26920, Gm26938, Gm26965, Gm27021, Gm27029, Gm28036, Gm28041,
Gm28042, Gm28043, Gm28044, Gm28047, Gm28051, Gm28053, Gm28230, Gm28305, Gm28372, Gm28374, Gm28539, Gm28557, Gm28778, Gm28845, Gm2897, Gm29094, Gm29394, Gm29427, Gm29609, Gm2974, Gm2a, Gm3086, Gm3164, Gm3248, Gm3336,
Gm3411, Gm3558, Gm3604, Gm3625, Gm3646, Gm3667, Gm37240, Gm37389, Gm3739, Gm37988, Gm4131, Gm42674, Gm42688, Gm42791, Gm42878, Gm42906, Gm42957, Gm43191, Gm43302, Gm43552, Gm43720, Gm43738, Gm44503, Gm4791, Gm4792,
Gm4847, Gm4861, Gm49342, Gm49486, Gm49948, Gm5089, Gm5111, Gm5113, Gm5127, Gm5134, Gm5141, Gm5148, Gm5150, Gm525, Gm527, Gm5431, Gm5444, Gm5447, Gm5464, Gm5468, Gm5475, Gm5617, Gm5901, Gm6034, Gm6133,
Gm6569, Gm6658, Gm6899, Gm7008, Gm7276, Gm8108, Gm8113, Gm826, Gm8281, Gm8369, Gm867, Gm9, Gm973, Gm9758, Gm9776, Gm9821, Gm9903, Gm9925, Gm9936, Gm9949, Gm9955, Gm9958, Gm9978, Gm9996, Gmcl1,
Gmds, Gmeb1, Gmeb2, Gmfb, Gmfg, Gmip, Gmnn, Gmppa, Gmppb, Gmpr, Gmpr2, Gmps, Gna11, Gna12, Gna13, Gna14, Gna15, Gnai1, Gnai2, Gnai3, Gnal, Gnao1, Gnaq, Gnas, Gnat1,
Gnat2, Gnaz, Gnb1, Gnb1l, Gnb2, Gnb3, Gnb4, Gne, Gng10, Gng11, Gng12, Gng13, Gng14, Gng2, Gng3, Gng4, Gng5, Gng7, Gng8, Gngt2, Gnl1, Gnl2, Gnl3, Gnl3l, Gnmt,
Gnpat, Gnpda1, Gnpda2, Gnpnat1, Gnptab, Gnptg, Gns, Golga1, Golga2, Golga3, Golga4, Golga5, Golga7, Golga7b, Golgb1, Golim4, Golm1, Golm2, Golph3, Golph3l, Golt1a, Golt1b, Gon4l, Gon7, Gopc,
Gorab, Gorasp1, Gorasp2, Gosr1, Gosr2, Got1, Got2, Gp1ba, Gp1bb, Gp5, Gp9, Gpa33, Gpaa1, Gpalpp1, Gpam, Gpank1, Gpat2, Gpat3, Gpat4, Gpatch1, Gpatch11, Gpatch2, Gpatch2l, Gpatch3, Gpatch4,
Gpatch8, Gpbar1, Gpbp1, Gpbp1l1, Gpc1, Gpc2, Gpc4, Gpc5, Gpc6, Gpcpd1, Gpd1, Gpd1l, Gpd2, Gper1, Gphn, Gphr, Gpi1, Gpihbp1, Gpkow, Gpld1, Gpm6a, Gpm6b, Gpn1, Gpn2, Gpn3,
Gpnmb, Gpr101, Gpr107, Gpr108, Gpr12, Gpr132, Gpr135, Gpr137, Gpr137b, Gpr137c, Gpr139, Gpr141, Gpr141b, Gpr143, Gpr146, Gpr149, Gpr150, Gpr152, Gpr153, Gpr155, Gpr156, Gpr157, Gpr158, Gpr160, Gpr162,
Gpr165, Gpr17, Gpr171, Gpr173, Gpr174, Gpr176, Gpr179, Gpr18, Gpr180, Gpr183, Gpr19, Gpr20, Gpr21, Gpr27, Gpr3, Gpr31, Gpr33, Gpr34, Gpr35, Gpr37, Gpr39, Gpr4, Gpr45, Gpr55, Gpr61,
Gpr65, Gpr68, Gpr75, Gpr83, Gpr84, Gpr85, Gpr88, Gprasp1, Gprasp2, Gprasp3, Gprc5a, Gprc5b, Gprc5c, Gprc5d, Gprc6a, Gprin1, Gprin2, Gprin3, Gps1, Gps2, Gpsm1, Gpsm2, Gpsm3, Gpt, Gpt2,
Gpx1, Gpx2, Gpx3, Gpx4, Gpx7, Gpx8, Gramd1a, Gramd1b, Gramd1c, Gramd2a, Gramd2b, Gramd4, Grap, Grap2, Grb10, Grb14, Grb2, Grb7, Grcc10, Greb1, Greb1l, Grem1, Grep1, Grhl1, Grhl2,
Grhl3, Grhpr, Gria1, Gria2, Gria3, Grid1, Grid2, Grid2ip, Grifin, Grik2, Grik3, Grik4, Grik5, Grin1, Grin2a, Grin2b, Grin2c, Grina, Grip1, Grip2, Gripap1, Grk2, Grk3, Grk4, Grk5,
Grk6, Grm2, Grm3, Grm4, Grm6, Grm8, Grn, Grp, Grpel1, Grpel2, Grsf1, Grtp1, Grwd1, Grxcr1, Gsap, Gsc, Gsc2, Gsdma, Gsdmc, Gsdmd, Gsdme, Gse1, Gsg1, Gsg1l, Gsg1l2,
Gsk3a, Gsk3b, Gskip, Gsn, Gspt1, Gspt2, Gsr, Gss, Gsta1, Gsta3, Gsta4, Gstcd, Gstk1, Gstm1, Gstm2, Gstm3, Gstm4, Gstm5, Gstm6, Gstm7, Gsto1, Gsto2, Gstp1, Gstp2, Gstp3,
Gstt1, Gstt2, Gstt3, Gstz1, Gsx1, Gtf2a1, Gtf2a1l, Gtf2a2, Gtf2b, Gtf2e1, Gtf2e2, Gtf2f1, Gtf2f2, Gtf2h1, Gtf2h2, Gtf2h3, Gtf2h4, Gtf2h5, Gtf2i, Gtf2ird1, Gtf2ird2, Gtf3a, Gtf3c1, Gtf3c2, Gtf3c3,
Gtf3c4, Gtf3c5, Gtf3c6, Gtpbp1, Gtpbp10, Gtpbp2, Gtpbp3, Gtpbp4, Gtpbp6, Gtpbp8, Gtse1, Gtsf1, Guca2a, Guca2b, Gucd1, Gucy1a1, Gucy1a2, Gucy1b1, Gucy1b2, Gucy2c, Guf1, Guk1, Gulp1, Gusb, Gvin1,
Gxylt1, Gxylt2, Gyg1, Gypa, Gypc, Gys1, Gys2, Gzf1, Gzma, Gzmb, Gzmc, Gzmd, Gzmk, Gzmm, H13, H1f0, H1f1, H1f10, H1f2, H1f3, H1f4, H1f5, H1f6, H1f7, H1f8,
H2-Aa, H2-Ab1, H2-D1, H2-DMa, H2-DMb1, H2-DMb2, H2-Eb1, H2-Eb2, H2-K1, H2-M10.1, H2-M3, H2-M5, H2-Oa, H2-Ob, H2-Q10, H2-Q2, H2-Q4, H2-Q6, H2-Q7, H2-T10, H2-T13, H2-T22, H2-T23, H2-T24, H2-T27,
H2-T5, H2ac10, H2ac11, H2ac12, H2ac13, H2ac15, H2ac18, H2ac20, H2ac21, H2ac22, H2ac23, H2ac25, H2ac4, H2ac6, H2ac7, H2ac8, H2aj, H2ax, H2az1, H2az2, H2bc1, H2bc12, H2bc14, H2bc18, H2bc21,
H2bc22, H2bc27, H2bc3, H2bc4, H2bc7, H2bc9, H3-3a, H3c1, H3c2, H4c1, H60b, H6pd, Habp4, Hacd1, Hacd2, Hacd3, Hacd4, Hace1, Hacl1, Hacl2, Hadh, Hadha, Hadhb, Hagh, Haghl,
Hal, Hamp, Hamp2, Hand1, Hap1, Hapln1, Hapln2, Hapln3, Hapln4, Harbi1, Hars1, Hars2, Has1, Has2, Has3, Haspin, Hat1, Haus1, Haus2, Haus3, Haus4, Haus5, Haus6, Haus7, Haus8,
Havcr1, Havcr2, Hax1, Hba-x, Hbb-bs, Hbegf, Hbp1, Hbq1b, Hbs1l, Hc, Hcar2, Hccs, Hcfc1, Hcfc1r1, Hcfc2, Hck, Hcls1, Hcn1, Hcn3, Hcrtr1, Hcst, Hdac1, Hdac10, Hdac11, Hdac4,
Hdac5, Hdac6, Hdac7, Hdac8, Hdac9, Hdc, Hddc2, Hddc3, Hdgf, Hdgfl2, Hdgfl3, Hdhd2, Hdhd3, Hdhd5, Hdlbp, Hdx, Heatr1, Heatr3, Heatr5a, Heatr5b, Heatr6, Hebp2, Heca, Hectd1, Hectd2,
Hectd3, Hectd4, Hecw2, Heg1, Helb, Hells, Helq, Helt, Helz, Helz2, Hemgn, Hemk1, Hemk2, Henmt1, Hepacam2, Herc1, Herc2, Herc3, Herc4, Herc6, Herpud1, Herpud2, Hes1, Hes2, Hes5,
Hes6, Hes7, Hesx1, Hexa, Hexb, Hexd, Hexim1, Hexim2, Hey2, Heyl, Hfe, Hfm1, Hgd, Hgf, Hgfac, Hgh1, Hgs, Hgsnat, Hhat, Hhatl, Hhex, Hhipl1, Hibadh, Hibch, Hic1,
Hic2, Hid1, Hif1a, Hif1an, Hif3a, Higd1a, Higd1b, Higd2a, Hikeshi, Hilpda, Hinfp, Hint1, Hint2, Hint3, Hip1, Hip1r, Hipk1, Hipk2, Hipk3, Hipk4, Hira, Hirip3, Hist1h2ap, Hivep1, Hivep2,
Hivep3, Hjurp, Hjv, Hk1, Hk2, Hk3, Hkdc1, Hlcs, Hlf, Hltf, Hlx, Hmbox1, Hmbs, Hmces, Hmcn1, Hmcn2, Hmg20a, Hmg20b, Hmga1, Hmga2, Hmgb1, Hmgb2, Hmgb3, Hmgcl, Hmgcll1,
Hmgcr, Hmgcs1, Hmgn1, Hmgn2, Hmgn3, Hmgn5, Hmgxb3, Hmgxb4, Hmmr, Hmox1, Hmox2, Hmx1, Hmx2, Hmx3, Hnf1b, Hnf4a, Hnmt, Hnrnpa0, Hnrnpa1, Hnrnpa2b1, Hnrnpa3, Hnrnpab, Hnrnpc, Hnrnpd, Hnrnpdl,
Hnrnpf, Hnrnph1, Hnrnph2, Hnrnph3, Hnrnpk, Hnrnpl, Hnrnpll, Hnrnpm, Hnrnpr, Hnrnpu, Hnrnpul1, Hnrnpul2, Hoga1, Homer1, Homer2, Homer3, Homez, Hook1, Hook2, Hook3, Hopx, Hormad1, Hormad2, Hoxa1, Hoxa10,
Hoxa2, Hoxa3, Hoxa4, Hoxa5, Hoxa6, Hoxa7, Hoxa9, Hoxb1, Hoxb13, Hoxb2, Hoxb3, Hoxb4, Hoxb5, Hoxb6, Hoxb7, Hoxb8, Hoxb9, Hoxc10, Hoxc11, Hoxc13, Hoxc5, Hoxc6, Hoxc8, Hoxd1, Hoxd10,
Hoxd13, Hoxd3, Hoxd4, Hoxd8, Hp, Hp1bp3, Hpca, Hpcal1, Hpcal4, Hpd, Hpdl, Hpf1, Hpgd, Hpgds, Hpn, Hprt1, Hps1, Hps3, Hps4, Hps5, Hps6, Hpse, Hpx, Hr, Hras,
Hrc, Hrct1, Hrg, Hrh1, Hrh2, Hrh3, Hrh4, Hrk, Hrob, Hs1bp3, Hs2st1, Hs3st1, Hs3st2, Hs3st3a1, Hs3st3b1, Hs3st5, Hs3st6, Hs6st1, Hs6st2, Hs6st3, Hsbp1, Hscb, Hsd11b1, Hsd11b2, Hsd17b10,
Hsd17b11, Hsd17b12, Hsd17b13, Hsd17b14, Hsd17b2, Hsd17b4, Hsd17b7, Hsd17b8, Hsd3b7, Hsdl1, Hsdl2, Hsf1, Hsf2, Hsf2bp, Hsf4, Hsf5, Hsp90aa1, Hsp90ab1, Hsp90b1, Hspa12a, Hspa12b, Hspa13, Hspa14, Hspa1a, Hspa1b,
Hspa1l, Hspa2, Hspa4, Hspa4l, Hspa5, Hspa8, Hspa9, Hspb1, Hspb2, Hspb3, Hspb6, Hspb7, Hspb8, Hspb9, Hspbap1, Hspbp1, Hspd1, Hspe1, Hspg2, Hsph1, Htatip2, Htatsf1, Htr1a, Htr1b, Htr1d,
Htr2b, Htr3a, Htr4, Htr5a, Htr6, Htr7, Htra1, Htra2, Htra3, Htra4, Hunk, Hus1, Hus1b, Huwe1, Hvcn1, Hyal1, Hyal2, Hyal3, Hyal5, Hycc1, Hycc2, Hydin, Hyi, Hykk, Hyls1
